Stem cell, Skeletal muscle
Mus musculus, CellMarker 2.0

Cell Ontology: CL:0000034
Papers: Hic1 Defines Quiescent Mesenchymal Progenitor Subpopulations with Distinct Functions and Fates in Skeletal Muscle Regeneration. Cell stem cell 2019 (PMID 31809738)
Tissue: Skeletal muscle
Condition: normal

Marker genes (4):
- Cd34 (CD34 antigen): experiment (PMID 31809738)
- Gli1 (GLI-Kruppel family member GLI1): experiment (PMID 31809738)
- Pdgfra (platelet derived growth factor receptor, alpha polypeptide): experiment (PMID 31809738)
- Thy1 (thymus cell antigen 1, theta): experiment (PMID 31809738)
